# rno-miR-221

Organism: Homo sapiens
Source: miRecords validated targets

Validated targets (1):
- CDKN1C (cyclin dependent kinase inhibitor 1C): PMID 19150885
